# IZ in primary auditory cortex

Organism: Homo sapiens
Source: Harmonizome dataset Allen Brain Atlas Prenatal Human Brain Tissue Gene Expression Profiles
Set type: tissue
Association: gene-tissue associations by differential expression of gene across tissues
Measurement: gene expression by microarray

High expression (505):
PATL2, TTLL7, RPL23AP53, ANKRD36BP1, LOC100129831, LINC00313, HDGFL3, U2AF2, BHMT, SIRPD, HLA-F-AS1, LAIR2, GAS5, RGS17, DEFB130A, PALS2, CCDC158, EZH1, XAGE3, MAPK8IP3, GAFA1, FAM151B, RPSAP52, DDX3Y, UFC1,
SSX5, SFTA1P, CLEC4D, RPS2, PCDH15, FLJ43681, ACTL7A, ANKRD36B, GYS2, DUSP28, ELOB, APOBEC3A, PCYOX1L, KLHDC4, PFDN5, BTF3P11, PRAME, LOC645752, YBX1, LOC100287430, YBEY, RPL29, PIK3R6, ADGRF5P2, FGG,
YIPF7, IL1RN, PDE7B, ACSM6, MMP13, RPL21, PLEKHM1, LOC100286895, ZNF133, FZD6, S100Z, RPL18AP3, NEMF, NKX2-1, LOC389332, APPL1, LRCH3, LPIN1, UQCRHP2, MC3R, SNORD81, BTBD18, KRT5, HJV, PTRHD1,
RPL29P2, LINC00896, RPL36AL, BBLN, KCNE2, SYCP3, ANKRD36BP2, DDT, LOC100131532, TXLNG, HPX, USP15, CFHR5, LYPD4, GSTA5, GH1, STPG4, SLC6A10P, RPL36, MYL6B, SPMAP1, SYNE3, RPL12, VESTAR, NCKIPSD,
TSLIG3B, MSANTD4, NACA2, JPH1, EDF1, CLCN3, RPL10A, PROM1, UBA52, TLL1, RPL13AP3, TPPP2, TRIM51, FTL, RPL21P44, ATE1, RPS2P32, SPRY2, L1CAM, ALX1, RPL32P3, MIR155HG, GNB4, C11orf65, ABI3BP,
OR5D16, LEUTX, RSBN1L, ARPP21, FAM47A, CLEC4E, CLDN2, ITLN1, BIRC6, SSR4, UBXN4, RPS12, LOC648771, CDH3, CD274, RPS5, NEB, SLC9A9, IDO2, GSTA3, IQCF3, ECE1, CHRNB1, LHFPL3, VIT,
KLHDC1, TMPRSS2, C1QTNF9, RPL31, LINC00442, CYP51A1, FAM106A, OR5K1, ACOT6, NDUFV3, POSTN, PCDHB15, CFAP210, RPL13AP5, LINC01548, RACK1, RPL38, GPR160, SRPK1, RP9, FLJ42393, AMZ1, BTBD16, MYL3, POM121L1P,
TRHDE, CES1, C1orf220, GSTA2, EFCAB13, COXFA4L3, GSTA1, CALHM5, RPS14, DEFB132, DKK1, ZBED11, PP12613, TPT1P9, ATP5PO, FLACC1, BNIPL, RPL18, SCAF4, STXBP6, CCSER2, ACBD7, GAPDHS, EYA3, PLPPR4,
FEM1B, FOXA2, MYH11, ITLN2, RPL13AP6, XPA, CALML5, TTC21A, GRK4, KRTAP9-3, SCN8A, RPL23A, PPP1R26, LOC728637, BRAP, ZFAS1, AK9, LOC148430, CCDC85A, FCHO2, RAET1E, OR2H2, AKAP7, ABCC9, EHF,
KCNJ8, CRPPA, BUD31, DRD1, RNF168, ZNF570, FYRD1, PRAP1, C1QTNF9B, TSBP1, GATA2, GPR15LG, AFF2, C18ORF21, UTS2B, ZNF182, FAM168B, SPMIP9, SOX30, SLC1A7, YES1, CSH2, ZNF184, SLAIN2, GBP2,
SMIM43, LOC401098, KRT16, MYH13, CXCR2, LOC100133315, CEP295, ANKRD20A12P, TMOD3, TMPRSS15, TNRC6C, LOC100130700, BTF3, AQP9, TMEM95, ULK4, SYCP2L, NACA, TAGAP, CASP12, CTDP1, FAU, CRISP1, KLHL11, KASH5,
TNFRSF11B, RPS8, CACNG1, RPS18, KCNH1, GOLPH3, NR4A2, AMOTL2, RPS19, RPS17, ZNF80, RPL26, RNF150, CLDN17, DAZL, MMGT1, TTTY7, SNHG12, RAB17, RABGEF1, STAC2, LOC647030, NANOS3, OR4F21, CELF5,
EPB41L4A-AS1, RPS24, GUSBP11, EPS8, GDAP1L1, BCL2, DAXX, RXFP1, CDC42BPA, USP33, FOLR3, ATP5F1EP2, GUCA2B, GARIN2, FLJ31715, GNA14, NRTN, HTR2C, LOC401242, RPL39, FKRP, KRT27, KRT16P2, SPG11, NDUFB10,
MRPS5, ZFAT, CHAD, USP36, KMT2E, ATP2A3, DCTN4, MCF2L2, NPPA, TTLL10, LRRC31, FEZF1, ZNF790, ARGLU1, SNX19, RPL23, FBXO25, CWC15, LOC100128398, SOCS5, NDUFS4, NAT2, LEF1-AS1, SNRPD2P1, ZNF461,
FAM181B, PGA3, FLJ37201, AQP3, MEOX1, POLR3G, HCRTR2, CDYL2, TRMT10B, THSD7A, RTP5, PRKCI, EGFEM1P, TPT1P4, FOSL2, RSF1, C6orf47, DMRT2, PADI6, P2RX7, ARMCX2, OR6C2, CCT8, ARL11, DEFB124,
PRKCSH, ZZZ3, LINC00545, SLC25A32, DHX57, BLOC1S6, ZNF816, SUN3, DBX2, FTH1, GIMAP7, CFAP96, CLDND2, PTGDR, LMNTD2, ZNF800, RPL26L1, KCNU1, F2, CSH1, GTF2IP1, SERPINF2, ZNF334, IL1B, SNHG29,
OVCH2, SERPINE2, S100A8, DPY19L1P1, WNT8B, KRT1, ELF2, GPR34, SLC35D4, SKIL, HS3ST3B1, KCTD1, LOC401805, CABP1, MS4A3, FDCSP, HAPLN2, NOTCH1, F8, HAS3, KIF1A, CD226, SPATA1, TUBE1, PMS2P1,
CDPF1, TCP11, CLLU1, FAM133B, ANKRD37, BMS1, LYLDT1, ALDH8A1, EEIG2, LMOD3, SEPTIN7P9, OASL, FXYD2, ZNF300, LINC00479, IDO1, TGS1, COL19A1, MITF, GABPB2, COQ9, RPL23AP32, SFSWAP, CERCAM, PLIN4,
NOPCHAP1, LARP4, GRIK3, ZNF727, C4orf46, TCEANC2, RPS10P7, PDE4D, FTCDNL1, LCE3D, TARBP1, ARSG, EEF1B2, POGLUT3, AJAP1, CCDC43, CALCRL, PARM1, PPCDC, RPL28, KIF16B, THEMIS, CAVIN2, KCNA1, MIA2,
C7orf25, TMEM174, ATP6V0A4, TOMM7, ERC2, RTP4, PMS2P2, SPDYA, PNPLA8, RAB11B, SLC17A8, RPL23AP7, SLC5A3, C12orf57, DMRT1, TIMM8A, ATAD1, ATP6V0E2, C9orf85, LOC100049716, ZNF236, PANX2, ZG16B, IFNAR1, LCN9,
SVOPL, WAC, M1AP, TMEM190, RPL7A

Low expression (866):
TEX261, SLC25A51P1, PSMG3-AS1, ISM2, UTP20, TEX44, FLJ23867, PCDHA8, NEU3, ZNF641, CGB2, ZFP30, TYW1B, ERCC6, LGALS14, SLC45A2, KRTAP2-3, EXOC3-AS1, ODF4, KMT5A, PBDC1, TMEM198B, LRRK1, ACP5, FOXD4,
RETREG2, GEMIN8P4, SLCO2A1, SLC46A3, SLC25A45, NKX2-6, FUT5, C22orf15, BSPRY, TCL1A, TUT1, SIRT6, VPS26C, ARHGAP4, TUBAL3, RS1, DNAJC25, CABP5, CA7, TNFSF13, SLC66A2, LIMS2, CCR5, SYPL2, RARA,
KCNJ5-AS1, KREMEN2, OR7E91P, ATP5MC1P5, MIGA2, COPS7B, FAM3A, OR52W1, PABIR1, MSR1, ODAD4, LDHAL6A, CXCL17, EXOC3L2, LINC00334, TNFRSF6B, CYB561A3, SUFU, ZNF391, PGPEP1L, CCR7, WRAP73, SRRD, SAMD8, CCL19,
ESRP2, CTTN, SLC6A6, OAS2, ADARB2-AS1, RECQL5, TIAM1, LRCH4, RHEBL1, ZNF582, SP7, ZBTB48, LOC646548, STK11IP, STGC3, LOC646050, GRTP1, TMEM272, C22orf46P, OR2J2, SLURP1, C4orf33, PFN2, LOC254028, NXNL1,
MRGPRD, SSTR3, LOC284600, NLRC5, NACC1, APH1B, IFNL2, EPN1, SMIM24, STRADA, INPP4A, LINC01061, PCBP3, STEEP1, FLVCR1, BTN2A3P, LINC00421, RRN3P2, BARX1, ABCC10, SLC6A19, LOC494141, ABHD18, NEK8, SNX22,
CSF1, ZNF696, LINC00632, MTF1, ZSCAN32, MRPS17, TUBA3E, OPA3, PAQR5, PTHLH, FBXL8, IRF1, RANBP6, HOXC4, ESPNL, TRIM26, CPSF4, GOLGA1, SNAI3, DNAJA3, PP14571, C5orf46, MRPL52, ZNF444, XCR1,
SNHG10, FHIP1A, OR10W1, FAM209A, AGMAT, OSTN, GPR25, NKX6-3, ACTR5, ANO1, LRRC69, TUBA4B, PHKG1, LINC00852, FAM209B, STAT5B, LRRC14, CCDC40, FUT2, MARVELD3, HSD11B2, ZFR, FKBP11, CATSPERE, WWOX,
POU4F1, LDAH, OR7G1, ESRP1, SLC25A51, TNFRSF25, EXD3, ZNF747, POLR1G, OPN1SW, LINC00319, BLK, LOC100289290, BCL2L13, TRIM27, C8G, HSD11B1, TPRA1, GP9, SNRK, TOR1AIP2, CELA3A, IQCK, TUBA3C, LOC401357,
ATP7B, LOC100131582, CAPN13, TRIM61, KLK9, RHBDD3, GSTCD, TOR1B, ALPK2, PKD1, CROCCP2, RIN3, ENDOV, RHO, ATXN7L2, NR5A1, WFDC12, SMCO3, PECR, HMGB4, GANC, TEC, QTGAL, SENP5, PGAM5,
LRRC74BNL, LOC100129104, SH3BP1, DLX6, APOA1, LOC389834, PIGT, GDF5, ZBED10P, PDE4C, RERE, CT45A6, AVPR2, GJB1, SERPINA10, SPINK7, PANX1, H4C3, PAH, RPN1, TMEM63A, LOC100268168, SYNGR2, FKBPL, ZNF648,
NANOGP1, TAS2R60, FN3K, CR2, FMO4, TNFRSF11A, TMEM198, TELO2, MBOAT7, CCR10, TMEM138, AMY2A, EVPL, KIAA2013, TDO2, LENG8, TYMP, ADAMDEC1, PEX26, CHRND, IL13, TNR, TECTA, MMP19, LOC100131315,
APOBEC3G, SLC37A4, RTN4IP1, MCTP2, PRLH, IRF8, CEBPE, RNPEPL1, OR14I1, MMRN1, SGTA, ZNF527, ERCC4, RPUSD1, VWA8, TAMM41, AHSA2P, LAIR1, GGA2, CYB561D2, CCDC93, VNN2, TWIST1, PRPF40B, CRB3,
DNAJB7, MBD3L3, ALAD, TMEM151B, ERGIC1, LTA, ABHD5, STK31, KANSL3, SNED1, TYW1, CXCL5, CATSPER2P1, SV2C, PKDREJ, LOC729739, ATOSB, ARSA, TBC1D3P5, RETSAT, C17orf67, LGALS2, CD300LB, CHRNB2, CLSTN3,
FLVCR1-DT, LGALS9, ADPRS, ZNF772, LOC100129434, COLGALT1, GABRB2, PUS1, FAM20A, LOC100288560, ZNF473CR, CTSG, SH3PXD2A, KDM4D, LOC643201, DEPDC4, CEMP1, PTGER1, TMEM105, OR4D2, TMCO4, DNAH2, LY6G6C, VWA7, LOC100270746,
LINGO4, METTL13, CDKN1A, USF3, ARID1B, C2CD4A, LOC440180, IL4I1, BTBD19, PSMD9, SRR, ETS1, SUV39H1, MTMR8, SPDYE2B, GAS8-AS1, KNOP1, CADM4, BMS1P20, AMN, ZNF541, FGD5, OR8B3, SLC25A39, OR10P1,
HS3ST3A1, LOC100131482, KRTAP4-12, AGBL4, ASCC1, SMTNL1, BANP, KRTAP12-2, NXNL2, ABCF3, TRIM10, TBCK, ACTN3, TARBP2, MPZL1, TCL6, DARS2, SEMG2, SLC61A1, ZNF354A, CIMAP1A, CCNDBP1, CCHCR1, DTX2, TAS1R1,
SLC12A9, NEAT1, TARM1, SPPL2B, RNASE2CP, NFAM1, BNC1, LINC03122, KRT35, FCRL2, TEPSIN, UMODL1, ZNF280B, S1PR3, SNAP29, MYSM1, FOXF1, PTF1A, ADAMTSL4, RETREG3, SCRT2, INTS1, NFAT5, PTGR2, MAN1C1,
CATSPER3, NHERF2, PIGV, NUDT18, CIAO1, SPOCD1, LOC100128843, CFAP263, ZNF132, KRTAP10-12, AP4E1, NFIC, CKM, KRTAP20-1, CLDN11, FCF1, LOC441455, NPC1, VWDE, GOLGA6L1, SOS2, ABCC5, HGD, TSACC, MDP1,
FAM47C, KLK14, FAM120C, KCND1, RNASE2, UGT3A2, KLC2, MED26, OR2T1, RFT1, FAM171A2, OR2Z1, PANK2, TSR1, CLPTM1, OR51G2, ZNF529, IL16, OR8H1, FGD2, SPANXD, IL1RAPL2, VWCE, OR4A47, CRCP,
TMEM253, AP3M2, PVRIG, ZYG11A, RETN, POLDIP3, PDLIM7, TBATA, RHNO1, OR2T33, AMY1B, SEC14L1, OR52A1, HCG27, B3GNT9, FCN3, KDELR3, TMEM179, PIDD1, VPS9D1, GSX2, AKR1B10P1, SEC61A1, COG6, FAAH2,
HLA-DMA, GNA13, GTSF1, ODF2L, DGKA, PTCD2, TXNDC2, SLC2A9, NDST2, PPP6C, MGC16142, PABPC1P2, TSEN54, RNF19A, COPG1, CAPN5, FOXD4L4, LINC02877, NFRKB, GFRA3, ADGRG5, DRP2, IL12RB2, DNAH1, ASB16-AS1,
ZFYVE26, DOT1L, RNF222, ATP12A, BABAM2, GNL3L, ZPLD1, ERCC2, EPHB4, PCBP1, GLIS2, POPDC3, SBNO2, SHOX, ILRUN, ADRA2B, ZAR1L, TRIM72, F9, HOXD1, SUDS3, KLK2, MEIG1, PTGER4P2-CDK2AP2P2, LIMD1,
GNS, SLC35B1, GJD3, DIAPH1, PITX3, MNMIP1, RNF212, ADCYAP1R1, ZNF668, PEAR1, LOC100287825, NFATC2IP, SRF, SPRR2C, DEFB115, NOL9, C8orf44, SDC4, KRTAP9-4, PRR13P3, MAS1L, ZSCAN18, PPIAL4G, FSCB, CACNG4,
NPAP1, LCE6A, TAS2R30, JUND, GPRASP2, MCF2L-AS1, PPP3R2, SACM1L, CDC42BPB, RAB1B, PPIG, CDK9, F13A1, SMC6, ZC3H14, SPANXA1, MFSD2A, CDK15, DRICH1, LILRB2, PTPRC, NRBP2, CHST13, SLC16A10, FAM13B,
SLC5A10, PRDM15, ZXDB, SMCR5, TNFRSF8, SULT1C4, OR7A17, DIP2A, C20orf203, PTPN18, MCHR2-AS1, SIGLEC12, SLC22A17, LOC283683, ATAD3B, DCAF10, LAGE3P1, PIP4P1, KRTAP2-4, LRFN1, CIMIP2B, NADK, CAPN8, C11orf21, LOC728175,
OR13J1, TUBGCP5, CDKN2A-AS1, IFT54, SLC71A2, MARCO, PLPP2, EPHX3, LINC00999, ENPP2, DNAAF10, REG1B, KLHL29, ZFP91, PSMB9, DEF6, SEPTIN14, ADIPOQ, TNRC6B, CCNB3, AMACR, BLZF1, SREK1IP1, KRTAP10-11, PAGE4,
ULK2, SLC24A1, SURF4, PIP4K2C, RCE1, MPV17L, MTFMT, FOXN1, ELF4, CDK16, ZNF778, ZDHHC8, ADPGK, SPEM1, CBARP, MYCBPAP, ELP6, GABRQ, SLC28A1, KRTAP10-5, C1orf210, ARHGEF10L, ZNRF2, MOV10L1, TRIM11,
APBA1, ZNF74, ATXN7L1, COL27A1, LOC100288860, RPS6KB2, CBX2, CTSE, ARNT, TRIM68, TAS2R20, PI4K2A, NTN5, TNK1, UNC5D, MARS2, SCN4A, KCNH5, ZKSCAN8P1, RFESD, LINC00661, LANCL1, RNF215, ULBP1, KRTAP21-1,
SUPT7L, PAK2, ECH1, PRSS8, CARD9, CD209, EXOC3L1, VCY, KRTAP10-8, AKT1S1, GPR75, TBL3, TBXAS1, HACD4, RASSF2, TUBGCP6, DLEU7, COL28A1, OR51I2, CD276, ABCF1, CYP2S1, ARHGEF15, ZNF552, SARS2,
PRSS50, GLE1, FBXL19-AS1, IPPK, VPS37A, VPREB1, TMEM14EP, OLFM4, TXNRD3, SLC9A1, QPCTL, OR14A16, P2RY10, METTL2B, TPTEP1, GPR142, TAS2R14, MLX, SLC33A2, SDE2, ZNF473, LAMP3, ARHGEF16, MLLT1, XPC,
SIGLEC6, GPR52, BCL9L, WNT2B, PRPH, TGIF2LY, USP17L25, EGLN1, NCOA5, EDEM2, BICDL2, TRIM65, APOB, TRPM5, ACSM2B, FBXW4P1, CASP8AP2, SGSM2, UBE2S, ZNF563, GPRASP1, KATNAL1, SPRR2E, RNF121, POLR3K,
GGCX, TFE3, DUOXA1, VIRMA, MCM3AP, ARL10, GPR119, CLDN25, LINC01001, MOSPD3, HSPD1, CTRB1, ARPIN, AKNAD1, ZNF669, ZNF846, OOEP, SLC35F6, ELAPOR2, ENPP7, LOC100289143, IKBKB, SDHAF4, IDE, KMT2D,
VPS50, SSR1, VAMP1, POTEF, HSPA9, LRRC45, MAPK3, SEBOX, KCNK9, DERL2, MC1R, PRRX1, FMNL1, H3Y1, KLHL20, GRIK5, CD300LF, DIO3, GPR157, HMHB1, RIC8B, P4HTM, SLC10A7, CASKIN2, ODAD1,
EBPL, RAVER1, SAFB2, ZNF731P, RRP1B, ZNF813, PART1, EGR3, RGS22, ZNF414, OR1E1, TBC1D5, FSTL3, ACRBP, SPINT3, FLYWCH2, ATP13A3, MIB2, DNAJC14, FAM86JP, C5orf24, OR10H2, ENTPD2, HOXD13, UBOX5,
DENND1A, NMBR, ZNF837, CSAG3, CCDC57, EXPH5, PRSS33, MYADM, SLC25A24, TRPM8, SRSF2, SLC2A8, LOC389033, ITGB1BP2, NANP, WNK3
